JMY
Homo sapiens, miEAA, NPInter mature

microRNAs (50):
hsa-miR-181b-3p, hsa-miR-520e-3p, hsa-miR-20b-3p, hsa-miR-526b-3p, hsa-miR-522-3p, hsa-miR-302e, hsa-miR-548l, hsa-miR-3138, hsa-miR-382-3p, hsa-miR-129-5p, hsa-miR-202-3p, hsa-miR-520d-5p, hsa-miR-200c-3p, hsa-miR-548x-3p, hsa-miR-106b-3p, hsa-miR-649, hsa-miR-550a-3p, hsa-miR-1270, hsa-miR-302b-3p, hsa-miR-2115-3p, hsa-miR-142-3p, hsa-miR-520f-3p, hsa-miR-224-5p, hsa-miR-302a-3p, hsa-miR-372-3p,
hsa-miR-224-3p, hsa-miR-2052, hsa-miR-629-3p, hsa-miR-520b-3p, hsa-miR-519d-3p, hsa-miR-134-5p, hsa-miR-302d-3p, hsa-miR-644a, hsa-miR-373-3p, hsa-miR-93-3p, hsa-miR-3118, hsa-miR-1197, hsa-miR-130b-3p, hsa-miR-494-3p, hsa-miR-944, hsa-miR-376c-3p, hsa-miR-655-3p, hsa-miR-520c-3p, hsa-miR-624-3p, hsa-miR-4735-5p, hsa-miR-520a-5p, hsa-miR-4257, hsa-miR-106a-3p, hsa-miR-613, hsa-miR-620
